Gene set: EJM
Species: Homo sapiens
Database: Harmonizome dataset COSMIC Cell Line Gene Mutation Profiles
Description: cell line derived from haematopoietic_and_lymphoid_tissue (Cancer Cell Line Encyclopedia)
Set type: cell line
Association: gene-cell line associations by mutation of gene in cell line
Measurement: gene mutation by data aggregation

Genes (754):
PIGU, SIGLEC7, GTPBP4, ME3, PRR13, ITGB8, NUDCD1, CYP2C9, POTEG, TENM4, ACSM2A, ARRB2, NUP155, PTPRT, NTAN1, TNK2, GPC2, PCDHB5, ARID3B, LAMA1, HOXC9, RRP1B, SPTB, JAK3, PKNOX1,
DENND4A, SMYD1, FBXO17, KDM3B, NIBAN2, PCNT, MCOLN3, HEATR5B, CEP290, PDGFRL, EXPH5, ZNF714, COL26A1, PTPN21, P2RX3, ACTL9, IFT172, PTPRH, GMEB1, RAB13, DNAH10, TTN, NCAM2, ADAMTS19, FARSA,
THRAP3, HLA-C, PTGR2, ARHGEF15, CSE1L, CRMA, ANKLE2, PGBD1, SNRNP200, TYW5, TAF9, RECK, PPIP5K1, CYP2A7, ABCB5, RING1, MYOM2, TNXB, KEL, GCN1, DDX60L, OR1L6, LCT, USH2A, CBX8,
DEGS2, CDK5, ZSCAN5DP, CENPB, NSRP1, TPPP2, ARHGAP27, H2BC9, BMP7, WWP1, GPSM1, TTLL9, SCN2B, MEI1, TRIM17, UNC13C, LRP1B, EIF4A2, OLFM2, ENTPD3, NPC1L1, SUGP2, CLPX, TNFRSF1B, INTS7,
CDH11, HNRNPR, PCDHGA9, MMP1, SI, SCGB1A1, ASXL3, GK2, SEPHS2, DYNC1H1, MPRIP, NINL, MYOT, ALS2, TLNRD1, TRAK1, PDZD2, PCDHA6, ZCWPW2, ARMCX5, TP53, TCL1A, RAB11FIP5, ITPR3, BLTP3A,
SLC35B2, KMT2A, EFCAB3, TIMELESS, ANAPC2, KCNQ2, GUF1, SPTBN4, TIMP2, AGTPBP1, BAHCC1, MRPL21, KIF5A, CALR, PDE8A, TUBG2, ANKRA2, SNX13, LY6G6E, BBOX1, POLR3F, SDK2, OPTN, ZNF321P, ADGRE3,
GLB1L3, GLRX3, MYBL2, KCNJ3, DISP3, PRADC1, CAMP, UPF1, POM121L2, SARS2, SPARCL1, HIVEP1, NUP188, PLA2G4F, PIH1D2, MAPK4, DENND3, DYTN, ALMS1, BEND5, ST8SIA3, PCDHAC1, ISM1, RAMP1, TMEM187,
CFAP52, DUS2, MIA2, SNRPD1, BPHL, KLHL33, CPNE5, HK3, IFT74, ADGRG4, PER3, MYO1A, TIPARP, CYTH1, ALPI, MYCBPAP, APOBEC3A, PSAT1, ATG14, PLEKHA8, BICRA, LILRB2, ADSS1, PTDSS1, TUBA4A,
RIC1, CBFA2T2, ZRANB3, ACP1, FBF1, ZNF35, IGFBP6, ZSCAN31, LRSAM1, HYDIN, ADAMTS8, RAC1, XBP1, RIN2, MYO1G, USP42, NLRP9, FSTL4, DPEP2, CEP170, KLHL25, CDYL, ANKRD52, COL24A1, TP53TG1,
CYP4F22, ZBED2, EWSR1, ATMIN, OR5D13, TMC6, TUBB8, CNTNAP2, TMPRSS3, SAMD7, OTOG, OXNAD1, CSMD2, ZNF99, USP3, CLCN6, CSPG4, SKIC2, SLIT1, CIT, EPHA5, PCDHB14, KCNH5, LILRB4, UBE2D4,
KIR3DL3, SERPING1, RASGRP3, STK31, TSPEAR, CYP7A1, DNAH6, SH2D4B, CLIP1, SPAG16, HSCB, SACS, ZBTB40, MAP3K12, TFEC, ZBTB7B, DPF3, INTS5, CATSPER2, TEX10, LIN7B, BEND2, SMC2, FAM47B, SLF1,
SH3GL2, NOX5, TEP1, PKHD1, FMO6P, LIPE, CCDC144A, FARP1, TNS1, OR6Q1, MSL1, SRSF4, MYH10, CAB39, IL4R, PCDH1, PCDHA11, TMPRSS4, LRP2, AXL, DNAJB4, CSAG1, FAM221B, BLTP2, NOL8,
BMPER, SPP2, ILDR1, DUSP11, RGL1, TMEM171, CACNA2D3, MRPS21, FAIM, CLDN2, APOH, CDK5RAP2, ZFP36, ARV1, PCNX2, SUGP1, LHX6, ACKR1, H4C7, KHSRP, HEPHL1, TEK, PROKR2, TMEM79, KLHL42,
ATP10A, PDS5A, TSNARE1, ARHGAP20, ZDBF2, PPCS, KRT13, BZW2, LCE1B, ZNF254, VASP, TSSK2, GLP2R, FSCB, HSF2, NBPF3, RALYL, DDX60, MYSM1, DNAH11, AHNAK2, NUCLEOLIN, TET2, ZCCHC9, CMYA5,
ASZ1, LRRTM4, QRFPR, AK9, THUMPD1, ADGRF3, PLXNA4, ZNF724, ZNF124, DNAH8, CHRNG, EXOC4, WWOX, CCDC60, MAP3K21, SLC22A14, PAPPA2, NGDN, TEKT4, PLEKHB1, SH3PXD2B, NTF4, FGD5, BRCA1, WDPCP,
SLC39A5, MROH2A, MORC1, MPDZ, CDC20B, COL3A1, MYL6B, EXOC5, MUC16, SYNE1, PDGFD, LAPTM4A, E2F1, OR4K2, DPPA4, CTC1, GARRE1, REG3G, TTC17, BAIAP2, DNAI1, ZNF608, CCPG1, MFF, SLC2A6,
HS2ST1, ASTN2, PLSCR4, TMPRSS11F, ARID1A, GGCX, STAT6, ME1, CECR2, CKAP2L, KIAA1671, IFNK, APOA5, RANBP6, ARMC8, TSC22D4, COL4A1, LRFN3, RBFOX1, CYB5R5, LONRF2, RICTOR, TNC, PPFIA1, P2RY1,
BAZ2A, PRDM9, TPTE, ACTL7A, RBMS3, LAMB1, FKBP4, CYP8B1, OTUB1, CTDP1, BCO2, MYOM3, CAMK4, SCO1, G6PC1, KRT12, MARCO, RRBP1, MTFR1, LIM2, TLE3, ZC3HC1, RBM33, ELMO2, WDR64,
SUN1, BAMBI, GOLGB1, GRM7, PAAF1, OSBPL3, EFHB, IL20RB, HSD17B6, RGPD3, KCNMB3, GASK1A, CAD, RAB35, COL5A1, CHST6, RSPH6A, MTNR1B, GRHL1, CARS1, HLA-G, SEC14L5, ADGRF5, FBXO39, ZDHHC11,
COMMD1, HDAC4, ZNF493, HUWE1, GRK2, HERC2, MVB12B, FN1, ZNF800, RYR1, MEF2C, FBXL17, GEMIN5, IFT56, ATP12A, RAPGEF6, TRIP4, OR2D2, CLPTM1, GATM, SH2D5, HSP90AA1, CEP164, PAPSS2, CD53,
CACNA1H, DMD, ZNF106, ARHGAP25, DHX35, TM6SF2, ATP13A4, ZNF891, NSG2, TRPV5, PDGFRA, SRGAP1, HEBP1, DNAH3, PEX1, WDR43, CIAO3, FRAS1, KRT75, STIL, KAZN, DAPK1, PRMT8, MSH3, MAST1,
SAMHD1, SNX14, CHRNA7, CARM1, CNTN3, FREM1, TJP3, CD36, DENND1B, CASQ2, MACF1, MYO6, CDH26, IPO8, ANKH, SCUBE3, OLFML1, B3GNT7, TRIM29, RB1, OPLAH, DYSF, PLAC9, GTF3C1, RBM27,
ZFHX4, ZNF418, AK5, IARS1, SLFN12, KATNIP, TMEM186, MYO5C, CCDC69, SLC25A24, TGM2, CERS6, RNF144B, APOB, OR52N2, SLC11A1, SYN2, EXOC3, GTF3C3, SLC5A9, PCDH11X, NAA40, RPRD1B, REXO2, TPR,
ABCC1, SLC27A4, RNASEL, PSG6, MYO10, DNAJC14, TEKT1, RBM7, PYGM, OR2A14, EPHX1, DYNC1LI1, TRAFD1, INTS3, KIF1B, GPR4, GFRAL, NAA30, SCAF11, RNF44, RC3H2, MTA3, KIAA0825, SETD2, SOX17,
BLVRB, SH2D7, PCDHB10, ACOX2, UNC79, UGP2, MYL5, CSH1, VCAN, ZNF485, SLC38A10, SNX21, NF1, DIABLO, CEMIP, HSPBP1, NFE2L1, CAPN11, TGS1, MARK1, CD2, NOMO1, SNX1, KRT82, SCN3A,
CBLIF, ZNF142, FCGBP, MYD88, COL4A6, SYTL1, LAMC3, LAT2, GRIN3A, TIGD7, HDAC3, WT1, NR3C1, MAGEC3, SQLE, WWTR1, SLC5A4, SYTL2, CCNK, SLC4A2, PIK3C2B, MRPL4, HCLS1, KDM6B, VWDE,
SH3TC1, MYO1F, BARD1, ADGRA3, LRIG2, TNPO3, NRXN1, SERPINA3, ITIH2, TGM4, CTNNA1, LRRC8A, SCN2A, EDN2, DLG2, DMXL2, ACRBP, DDX31, OR2T2, JMJD1C, MBTPS1, SOAT2, ZNRF3, ARHGEF3, RPL17,
SHPRH, CASP5, MKKS, NOX3, HEATR5A, CDH23, BRINP3, PYHIN1, MYH11, RAD54L, WNK4, SFRP5, ZNF264, DYNC1I1, FAM149B1, SIPA1L2, IMPA1, NOS1, ZNF345, ADAMTS16, SPHKAP, TOGARAM2, H3-5, CHL1, YIPF2,
GRIK3, LCP2, SERPINA12, CAMKK2, SHISA6, BMP4, CC2D1B, DNAH1, THBS1, ABCA1, KIR3DL1, P4HA2, PTGER4, PAQR9, U2SURP, BTBD9, CIZ1, LANCL1, GFRA3, VASN, ICE1, SYCP2, BARHL1, NAMPTP1, ROBO3,
PIAS4, IQUB, SLC71A1, PTBP2, TRIM43, BICDL1, CDH13, HAX1, SLC45A2, SLF2, TAF6L, IL6ST, MALT1, ADAMTS9, TNFAIP2, NPFF, YTHDC1, FAT4, INO80B, TBC1D5, ATAD3B, TMEM135, IL31, CLSTN2, ZNF683,
PLCB1, ANGPTL2, HIF1A, EIF5B
